Organism: Sus scrofa
Source: Gene Ontology annotations
Aspect: cellular component
Evidence codes: IBA biological aspect of ancestor

Genes annotated directly (1):
- INCENP (inner centromere protein): is active in, IBA

GO term: meiotic spindle midzone
The area in the center of the meiotic spindle where the spindle microtubules from opposite poles overlap.
Identifier: GO:1990385
Parent terms: is a spindle midzone; part of meiotic spindle
